GO term: antibacterial innate immune response
Species: Bos taurus
Database: Gene Ontology annotations
Description: An defense response against a bacteria mediated through an innate immune response. An innate immune response is mediated by germline encoded components that directly recognize components of potential pathogens.
Identifier: GO:0140367
Parent terms: is a defense response to bacterium; is a innate immune response
Aspect: biological process
Evidence codes: IEA electronic annotation; ISS sequence or structural similarity

Genes annotated directly (4):
- MARCHF2 (membrane associated ring-CH-type finger 2): involved in, ISS
- MPEG1 (macrophage expressed 1): involved in, ISS
- RASGRP4 (RAS guanyl releasing protein 4): involved in, ISS
- UMOD (uromodulin): involved in, IEA; ISS

Genes annotated directly: involved in, IEA (5):
NOD2 ROMO1 STING1 TFEB TLR6
